Organism: Homo sapiens
Source: miEAA, NPInter mature

microRNAs (44):
hsa-miR-664a-3p, hsa-miR-1244, hsa-miR-1297, hsa-miR-3133, hsa-miR-3145-3p, hsa-miR-26a-2-3p, hsa-miR-186-3p, hsa-miR-548u, hsa-miR-10b-3p, hsa-miR-338-3p, hsa-miR-3201, hsa-miR-138-2-3p, hsa-miR-450b-3p, hsa-miR-769-3p, hsa-miR-559, hsa-miR-1279, hsa-miR-548b-3p, hsa-miR-26b-3p, hsa-miR-190a-5p, hsa-miR-381-3p, hsa-miR-125b-2-3p, hsa-miR-548q, hsa-miR-548i, hsa-miR-300, hsa-miR-376a-5p,
hsa-miR-548a-5p, hsa-miR-499a-3p, hsa-miR-3185, hsa-miR-513b-5p, hsa-miR-545-3p, hsa-miR-548n, hsa-miR-190b-5p, hsa-miR-618, hsa-miR-548j-5p, hsa-miR-3122, hsa-miR-340-3p, hsa-miR-548c-3p, hsa-miR-142-3p, hsa-miR-181d-5p, hsa-miR-589-3p, hsa-miR-548d-3p, hsa-miR-548h-5p, hsa-miR-548w, hsa-miR-7-2-3p

microRNA set: LSM1
